Organism: Homo sapiens
Source: Enrichr library GTEx Tissues V8 2023
Set type: genes expressed above or below average in a tissue or tissue sample
Resource: https://gtexportal.org/home/

Up-regulated or higher (100):
- AADACL2 (arylacetamide deacetylase like 2)
- ABCA12 (ATP binding cassette subfamily A member 12)
- ACER1 (alkaline ceramidase 1)
- ADGRF2P (adhesion G protein-coupled receptor F2, pseudogene)
- ADGRF4 (adhesion G protein-coupled receptor F4)
- ALOX12B (arachidonate 12-lipoxygenase, 12R type)
- ALOXE3 (arachidonate epidermal lipoxygenase 3)
- ANXA9 (annexin A9)
- ASPRV1 (aspartic peptidase retroviral like 1)
- ATP6V1C2 (ATPase H+ transporting V1 subunit C2)
- BLMH (bleomycin hydrolase)
- BPIFC (BPI fold containing family C)
- CALML5 (calmodulin like 5)
- CAMSAP3 (calmodulin regulated spectrin associated protein family member 3)
- CASP14 (caspase 14)
- CASZ1 (castor zinc finger 1)
- CDSN (corneodesmosin)
- CERS3 (ceramide synthase 3)
- CLDN1 (claudin 1)
- CTNNBIP1 (catenin beta interacting protein 1)
- DAPL1 (death associated protein like 1)
- DCD (dermcidin)
- DLX3 (distal-less homeobox 3)
- DLX5 (distal-less homeobox 5)
- DMKN (dermokine)
- DSC1 (desmocollin 1)
- DSG1 (desmoglein 1)
- DSP (desmoplakin)
- EFNA3 (ephrin A3)
- EPHX3 (epoxide hydrolase 3)
- FLG (filaggrin)
- FLG2 (filaggrin 2)
- FOXN1 (forkhead box N1)
- GAN (gigaxonin)
- GJB3 (gap junction protein beta 3)
- GSDMA (gasdermin A)
- HOXC12 (homeobox C12)
- HS3ST6 (heparan sulfate-glucosamine 3-sulfotransferase 6)
- IFFO2 (intermediate filament family orphan 2)
- IL36B (interleukin 36 beta)
- IL36RN (interleukin 36 receptor antagonist)
- KCNK7 (potassium two pore domain channel subfamily K member 7)
- KLC3 (kinesin light chain 3)
- KLK5 (kallikrein related peptidase 5)
- KPLCE (KPRP N-terminal and LCE C-terminal like protein)
- KPRP (keratinocyte proline rich protein)
- KRT2 (keratin 2)
- KRT80 (keratin 80)
- KRTDAP (keratinocyte differentiation associated protein)
- LCE1A (late cornified envelope 1A)
- LCE1B (late cornified envelope 1B)
- LCE1C (late cornified envelope 1C)
- LCE1F (late cornified envelope 1F)
- LCE2B (late cornified envelope 2B)
- LCE2C (late cornified envelope 2C)
- LCE2D (late cornified envelope 2D)
- LCE4A (late cornified envelope 4A)
- LCE6A (late cornified envelope 6A)
- LIPM (lipase family member M)
- LY6G6C (lymphocyte antigen 6 family member G6C)
- LYPD5 (LY6/PLAUR domain containing 5)
- MYCL (MYCL proto-oncogene, bHLH transcription factor)
- NIPAL4 (NIPA like domain containing 4)
- NKPD1 (NTPase KAP family P-loop domain containing 1)
- NLRP10 (NLR family pyrin domain containing 10)
- OR10A3 (olfactory receptor family 10 subfamily A member 3)
- OR10A6 (olfactory receptor family 10 subfamily A member 6 (gene/pseudogene))
- PKP1 (plakophilin 1)
- PLA2G2F (phospholipase A2 group IIF)
- PLA2G4E (phospholipase A2 group IVE)
- PNPLA1 (patatin like domain 1, omega-hydroxyceramide transacylase)
- POF1B (POF1B actin binding protein)
- POU2F3 (POU class 2 homeobox 3)
- PSAPL1 (prosaposin like 1)
- RDH12 (retinol dehydrogenase 12)
- RNF39 (ring finger protein 39)
- RORA (RAR related orphan receptor A)
- SACK1C (scaffolding CK1 anchoring protein C)
- SACK1G (scaffolding CK1 anchoring protein G)
- SBSN (suprabasin)
- SDR42E1 (short chain dehydrogenase/reductase family 42E, member 1)
- SDR9C7 (short chain dehydrogenase/reductase family 9C member 7)
- SERPINA12 (serpin family A member 12)
- SERPINB12 (serpin family B member 12)
- SERPINB5 (serpin family B member 5)
- SERPINB7 (serpin family B member 7)
- SLC39A2 (solute carrier family 39 member 2)
- SLC46A2 (solute carrier family 46 member 2)
- SP6 (Sp6 transcription factor)
- SPTLC3 (serine palmitoyltransferase long chain base subunit 3)
- TGM5 (transglutaminase 5)
- THEM5 (thioesterase superfamily member 5)
- TINCR (TINCR ubiquitin domain containing)
- TMEM86A (transmembrane protein 86A)
- TMPRSS13 (transmembrane serine protease 13)
- TREX2 (three prime repair exonuclease 2)
- TUFT1 (tuftelin 1)
- UNC93A (unc-93 homolog A)
- WFDC5 (WAP four-disulfide core domain 5)
- XKRX (XK related X-linked)

Gene list: Skin - Sun Exposed (Lower Leg) Male 20-29
